Organism: Homo sapiens
Source: Enrichr library DisGeNET
Set type: genes associated with a disease
Resource: https://www.disgenet.org

Genes (569):
AAAS, AAR2, AARS1, ABCC8, ACADSB, ACD, ACE, ACTB, ACTG1, ADAT3, ADD3, ADSL, AFG2A, AGA, AGT, AGTR1, AHSG, AIMP1, ALDH18A1, ALDH6A1, ALG1, ALG13, ALG3, ALG9, ALX4,
AMPD2, ANK1, ANKLE2, ANKRD11, AP3B1, AP3D1, AP4B1, AP4E1, AP4M1, AP4S1, ARCN1, ARFGEF2, ARHGAP31, ARID1A, ARID1B, ARID2, ARL14EP, ARNT2, ARSL, ARX, ASNS, ASPM, ASPNAT, ASXL1, ATP2B3,
ATP5F1A, ATP6V0A2, ATP7A, ATPAF2, ATR, ATRIP, ATRX, AUTS2, B3GLCT, B9D1, B9D2, BAZ1B, BCAP31, BCL11A, BCOR, BCR, BDNF, BLM, BORCS5, BRAT1, BRCA2, BRF1, BRIP1, BUB1, BUB1B,
BUB3, C2CD3, CASK, CC2D2A, CD96, CDC45, CDC6, CDCA7, CDH11, CDK5, CDK5RAP2, CDK6, CDKL5, CDON, CDT1, CENPE, CEP135, CEP152, CEP290, CEP57, CEP63, CHAMP1, CHKB, CHRNG, CHUK,
CINP, CIT, CKAP2L, CLIP2, CLP1, CLPB, CLPP, CNNM2, COG4, COG6, COL7A1, COX15, COX7B, CPAP, CPLX1, CPT2, CREBBP, CRKL, CSNK2A1, CSPP1, CTBP1, CTCF, CTNNB1, CTNND2, CTSD,
CYB5R3, CYP26C1, DCPS, DDX11, DGCR2, DGCR6, DGCR8, DGUOK, DHCR24, DHCR7, DHTKD1, DHX30, DIAPH1, DKC1, DLAT, DLD, DNA2, DNM1L, DOCK6, DONSON, DPAGT1, DPM1, DPP6, DPYD, DSTYK,
DYM, DYNC1H1, DYRK1A, EDC3, EEF1A2, EFEMP2, EFNB1, EFTUD2, EHMT1, EIF2AK3, EIF2S3, ELN, EMG1, ENTPD1, EP300, EPG5, ERCC1, ERCC2, ERCC3, ERCC4, ERCC5, ERCC6, ERCC6L2, ERCC8, ESCO2,
ESS2, FAM20C, FANCA, FANCB, FANCC, FANCD2, FANCE, FANCF, FANCG, FANCI, FANCL, FANCM, FAR1, FARS2, FBLN5, FBXL4, FGFR1, FGFR3, FGFRL1, FH, FIG4, FKRP, FKTN, FLCN, FOXG1,
FRAS1, FREM2, FTO, G6PC3, GABBR2, GABRD, GAD1, GATA4, GBA1, GEMIN4, GFM1, GJA1, GJA5, GJA8, GJB3, GJB4, GLI2, GLYCTK, GMNN, GMPPB, GNPAT, GORAB, GRIN2D, GRIP1, GTF2E2,
GTF2I, GTF2IRD1, HBA1, HBA2, HCCS, HCFC1, HDAC4, HDAC8, HHAT, HMGB3, HNMT, HNRNPU, IARS1, IBA57, IER3IP1, IFT74, IGF1, IGF1R, IKBKG, ITGA3, ITGB6, KAT6A, KAT6B, KATNB1, KCNAB2,
KCNJ11, KCNJ2, KCNJ6, KCNT1, KDM2B, KDM6A, KDSR, KIF11, KIF14, KIF1A, KIF1C, KIF23, KIF2A, KIF5A, KIF5C, KIFBP, KLHL7, KMT2A, KMT2D, KNL1, L1CAM, LAGE3, LARGE1, LARP7, LARS1,
LAS1L, LEMD3, LETM1, LIAS, LIG4, LIMK1, LRP5, LTC4S, MAD2L2, MAPK1, MASP1, MATN4, MBD5, MBTPS2, MCM4, MCOLN1, MCPH1, MCTP2, MECP2, MED12, MED25, MEIS2, MFF, MFN2, MFSD2A,
MGAT2, MIR17HG, MKS1, MMACHC, MOCS1, MOCS2, MPDU1, MPLKIP, MRPS22, MSMO1, MTHFR, MTSS2, MVK, MYCN, MYH3, MYMK, MYO18B, NAA10, NACC1, NADK2, NALCN, NANS, NARS2, NBN, NDE1,
NELFA, NEXMIF, NF1, NHEJ1, NHP2, NIN, NIPBL, NOP10, NSD1, NSD2, NSDHL, NSMCE2, NSUN2, NTNG1, NUP107, NUS1, OCLN, OFD1, ORC1, ORC4, ORC6, OSGEP, OTUD6B, PAH, PAK3,
PALB2, PARN, PAX3, PAX6, PCDHB4, PCNT, PDGFB, PDGFRB, PDHA1, PDHX, PEX1, PEX10, PEX11B, PEX12, PEX13, PEX14, PEX16, PEX19, PEX2, PEX26, PEX3, PEX5, PEX6, PEX7, PGAP1,
PGAP3, PHC1, PHF6, PHGDH, PIEZO2, PIGY, PLK4, PLP1, PMM2, POC1A, POGZ, POLG, POLR1A, POMGNT1, POMK, POMT1, POMT2, POR, PORCN, PPP1R15B, PQBP1, PRDM16, PRKD1, PRKDC, PRMT7,
PSAT1, PTF1A, PTRH2, PTS, PUF60, PUS1, PUS3, PYCR1, PYCR2, QDPR, RAB18, RAB3GAP1, RAB3GAP2, RAD21, RAD50, RAD51, RAD51C, RAP1A, RAP1B, RARS1, RB1, RBBP8, RBM28, RBPJ, RELN,
REN, RERE, RFC2, RFT1, RFWD3, RIPK4, RLIM, RNF113A, RNU4ATAC, RPGRIP1, RPGRIP1L, RPL10, RPS19, RPS23, RPS6KA3, RSPRY1, RTEL1, RTTN, SALL1, SASS6, SATB2, SBDS, SBF1, SC5D, SCN8A,
SEMA5A, SETD5, SF3B4, SHH, SHROOM4, SIL1, SIN3A, SIX3, SIX6, SKI, SLC12A6, SLC13A5, SLC16A2, SLC20A2, SLC25A19, SLC2A1, SLC35A2, SLC35A3, SLC35C1, SLC6A8, SLC9A6, SLX4, SMAD4, SMARCA2, SMARCA4,
SMARCAL1, SMARCB1, SMARCE1, SMC1A, SMC3, SMG9, SNAP29, SNRPB, SOX11, SOX2, SP110, SPART, SPR, SSR4, STIL, STT3A, STT3B, STXBP1, SUCLA2, SYNGAP1, TAF13, TAF2, TAF6, TAPT1, TBC1D20,
TBCE, TBL1XR1, TBL2, TBX1, TBX4, TCF4, TCTN2, TCTN3, TECPR2, TELO2, TERT, TFAP2A, THOC6, TINF2, TMEM107, TMEM216, TMEM231, TMEM260, TMEM67, TMEM70, TP53RK, TPRKB, TRAIP, TRAPPC11, TRAPPC9,
TRIO, TRIP13, TRMT10A, TSEN2, TSEN34, TSEN54, TTI2, TUBA1A, TUBA8, TUBB, TUBB2B, TUBB3, TUBG1, TUBGCP4, TUBGCP6, TUFM, TXN2, UBE2T, UBE3B, UBR1, USP18, VARS2, VIPAS39, VPS13B, VPS33B,
VPS53, WDPCP, WDR62, WDR73, WT1, WWOX, XPA, XPR1, XRCC2, XRCC4, YARS2, YME1L1, ZBTB16, ZBTB18, ZIC2, ZNF148, ZNF335, ZNF592, ZNHIT3

Gene set: Small head
